Organism: Homo sapiens
Source: ChEA3 tissue library, skin
Content: genes co-expressed with the factor in samples of this tissue

Co-expressed genes (300):
MTHFD2P1, UBTFL11, C16orf54, CHST5, CTD-2062F14.2, CELF4, RP11-113I24.1, MYOG, GPR85, RP11-43P5.1, RPGRIP1, PPIL6, ABC7-42418200C9.1, GPR35, RP11-93O17.2, FAM110D, TBR1, RP11-451G4.2, EFR3B, LYPD4, RHD, DPP6, GBP1P1, UBTFL9, PTGIR,
DAW1, PDGFA, BCDIN3D, FGF8, CNKSR2, RNASEH2B, PGBD4, MIR9-1HG, ELAVL3, PAK3, RPS3AP46, GRIA4, ZNF414, DCUN1D3, EMX2, CSF2RA, SERAC1, ZNF578, FGF18, SULT1A1, LRRC37A, GCM1, ARHGAP44, SLC25A48, PIGX,
PCDH17, HMGN1P14, LMO3, ZNF688, KCNJ3, ALG14, MS4A2, SYT12, CD3G, RP11-628J14.1, AC073055.2, CELF5, ZNF66, RP11-334E6.2, EIF4BP9, PCDHB1, SYCP3, PCDHGB6, PPM1N, RP5-994D16.11, CYCSP35, PPIAL4G, ANKS4B, ADRB1, RP1-292B18.1,
OPRK1, PCNX2, OR8B5P, CDKL1, TIMM50, MMACHC, NIFKP4, DLX6, DSTNP1, AFMID, MON1B, CTAGE7P, SIAE, USF1, ZSCAN4, SCUBE1, TRIM72, FBXO48, SLITRK1, GPLD1, KLLN, SFI1, LLNLF-187D8.1, ZNF333, KIAA1210,
RND1, MYO3B, SUZ12P1, GRM3, RP11-598G2.1, IGHVIII-67-3, RP4-655C5.7, RP11-726G23.8, CTD-3216D2.4, RP11-413N13.1, GU182338.2, RAB9AP5, IGHVIII-26-1, LL22NC03-102D1.16, RP11-5K16.3, NUP210P2, RP11-475F14.1, UBDP1, IGHVIII-25-1, ELOCP12, ELOCP6, ELOCP10, ELOCP34, USP9YP16, RP11-529J17.5,
RP11-468N14.8, RP11-586K12.5, IGHD3OR15-3A, IGHD3OR15-3B, REXO1L9P, RP1-81D8.6, IGHVII-67-1, TRIM60P10Y, CTD-2057D4.2, RP11-76H14.5, AC010518.3, NMTRS-TGA3-1, RP11-1437A8.2, RP11-395E19.5, USP9YP33, RP11-27G13.5, DNAJC19P2, AC005042.1, AC006499.9, AC008622.1, AC009121.1, AC011380.1, AC012363.1, AC016734.1, AC018902.1,
AC022210.1, AC026449.1, AC055866.1, AC063956.1, AC063956.2, AC069499.1, AC073130.2, AC104581.1, AC105009.1, AL138751.1, AL158839.1, AL162426.1, AL356135.1, AP001888.1, CH17-184J24.2, CH17-184J24.3, CH17-184J24.4, CH17-220P3.1, CH17-220P3.2, CH17-220P3.3, CR759815.1, CR847794.1, CT476828.15, CT476828.7, CT476828.8,
GU182339.6, GU182343.5, GU182351.11, GU182354.3, GU182354.5, GU182358.3, IGHD1-1, IGHD1-14, IGHD1-20, IGHD1-26, IGHD1-7, IGHD1OR15-1A, IGHD1OR15-1B, IGHD2-21, IGHD4-11, IGHD4-17, IGHD4-23, IGHD4-4, IGHD4OR15-4A, IGHD4OR15-4B, IGHD5-12, IGHD5-18, IGHD5-24, IGHD5-5, IGHD5OR15-5A,
IGHD5OR15-5B, IGHD6-13, IGHD6-19, IGHD6-25, IGHD6-6, IGHD7-27, IGHV1OR16-2, IGHVIII-22-2, REXO1L10P, RP1-66C13.2, RP11-145M9.2, RP11-147B8.3, RP11-157B13.10, RP11-23E10.5, RP11-324E6.8, RP11-32B5.4, RP11-483E23.12, RP11-536P16.11, RP6-166C19.17, RP6-166C19.18, RP6-166C19.20, RP6-166C19.23, SPDYE13, TRBD1, TRDD1,
TRDD2, TRDD3, USP9YP24, VN1R105P, WI2-1043J20.1, XXBAC-BCX105G6.11, AC137675.1, WI2-2221J1.1, GNG5P1, SLC25A1P2, AC008641.1, AL049872.1, GU182352.6, AC010518.2, AC006445.1, IGHVIII-67-2, IGLV3-31, IGLVVII-41-1, IGLVI-42, RP11-373F14.1, IGHVIII-5-1, RP11-373F14.2, TSPY16P, RP11-586K12.7, RP11-536C10.22,
TSPY23P, AC017019.1, USP9YP35, KRT18P53, GU182353.5, AC137527.2, CH17-223I5.10, AC009892.2, FOXB1, RP11-147B8.2, XXBAC-B33L19.10, GU182343.7, AL135842.1, RP11-144A16.5, AC007967.2, RP1-37N7.7, RP11-284H12.1, RP4-608O15.4, MRPS18BP1, RP11-317O24.3, RP11-5C23.4, RP11-269M20.2, AC126407.1, CTC-281M20.3, RPS28P1,
RP11-507A3.1, AC005176.3, RP11-856M7.7, AC098784.1, IGHVII-65-1, AC010154.2, RP11-536C10.17, LA16C-60G3.5, AL133475.1, TRAPPC2P8, AC097463.2, RP11-272G22.1, TSPY24P, KRTAP9-10P, RP1-207H1.2, PNPLA4P1, YWHAEP2, USP9YP12, LILRA5, IGHVII-53-1, RP11-56L13.6, RP11-390C19.1, TRDJ1, CRYGGP, RP11-483E23.10

Transcription factor: RHOXF2B (Rhox homeobox family member 2B)
